# meiotic chromosome segregation

Organism: Homo sapiens
Source: Harmonizome dataset GO Biological Process Annotations 2015
Set type: biological process

The process in which genetic material, in the form of chromosomes, is organized into specific structures and then physically separated and apportioned to two or more sets during M phase of the meiotic cell cycle. (Gene Ontology, GO_0045132)

Genes (9):
ESPL1, M1AP, MLH1, MSH4, MSH5, SGO1, SMC2, SMC4, TEX11

Link: http://amigo.geneontology.org/amigo/term/GO:0045132
